Transcription factor: SRF (serum response factor)
Species: Homo sapiens
Database: ChEA3 tissue library, hematopoietic
Content: genes co-expressed with the factor in samples of this tissue

Co-expressed genes (300):
MTCH1, DVL2, PRSS3P3, HNRNPUL1, RP11-421E17.4, SCT, CTD-2666L21.1, PPP6R1, RP3-365I19.2, DDX54, ATXN2L, HNRNPL, DLGAP4, MEN1, PRRC2A, ZNF598, NDOR1, CFAP73, PBX2, MAZ, PRR12, INPPL1, ARF3, HNRNPUL2-BSCL2, ZNF865,
DCAF15, KLF16, ANAPC2, ATXN7L3, SF3A2, ENC1, ERF, CNOT3, SLC38A10, ZNF768, YBX1, ARHGDIA, CIC, EIF4H, U2AF2, HNRNPUL2, PTBP1, RAB35, KDM5C, FBXL19, FBRS, MTA2, MTA1, CLCN7, KHSRP,
ATP2A2, SRRM2, BAG6, MGAT4B, GNB1, UBALD1, MED16, YWHAG, DYNLL2, NOP9, DAZAP1, NACC1, PNPLA2, RAB5C, HNRNPM, CAPN15, GANAB, CALM3, TAF15, NELFB, SF1, SENP3, ACTN4, APH1A, PRPF19,
RALY, TRAF7, AKT1, NEURL4, CHMP4B, PPP1R9B, ARHGEF2, CLASRP, FURIN, TPT1, PCNX3, POM121, GSK3A, MEF2D, HDGF, GRK2, ARL8A, MBD6, PPAN-P2RY11, ANP32A, TMEM259, TELO2, PIEZO1, KCNAB2, PLEKHM2,
AC066692.3, CHPF2, SCAF1, DGKZ, NCOR2, EEF2, ZBTB12, MSN, ZNF777, REXO1, SCRIB, POLR2A, MARK2, SDF4, PPP3R1, DNAJC5, LAMP1, PKN1, SUN2, ACIN1, DNM2, SH3BP5L, CSNK1G2, SZRD1, RP11-958N24.1,
RARRES2P5, HNRNPK, SEC61A1, SMARCD1, KMT2D, RPL22, MYH9, HDAC10, SLC2A4RG, ELF4, RAB40C, ABHD17A, GRK6, NADK, SNRNP70, ATP1A1, PPP1R12C, FLNA, CHERP, UBTF, RP11-1212A22.1, RP4-583P15.15, ZNF219, CLPTM1, INTS1,
LASP1, CMIP, PFKL, SRRT, RBM42, CHD3, NRROS, SLC38A12, BRD2, USF2, NOP53, ILF3, PCBP1, CLUH, YKT6, ZNF316, PKD1P1, DDX39B, LRCH4, MAN2B1, TSC22D4, RP11-452K20.1, TRIM28, LMNB2, CAPNS1,
USP19, ZYX, FUS, HYOU1, ZNF428, CHTF8, LRFN4, EFHD2, GNAI2, CEP131, SRCAP, LTB4R2, MAP7D1, WDTC1, DOT1L, UBE2M, ENTPD2, CCNL2, ZDHHC8, ZNF787, AC005943.2, WDR5, MIDN, HNRNPA3, SBNO2,
RPL21P132, BLTP2, SART1, CCAR2, ISY1-RAB43, ESRRA, SPI1, FAM168B, SF3A1, SREBF2, SH3BP1, TLN1, CTC-281F24.5, NUP210, EIF4G1, TNRC18, TGFB1, ATN1, TBC1D9B, RP11-733D4.2, LENG8, MAPKAPK2, LSM14B, RPS2, SAFB,
NUFIP2, GNB2, PSMD3, CCDC106, SLC75A1, RPL6, PRPF8, ARHGAP4, ARFGAP1, TMEM102, UPF1, FZR1, SBF1, ACTR2, ARHGEF1, CDKN2D, ZFAND3, GTPBP6, IMPDH1, SYNGAP1, RASGRP2, BTBD2, RAVER1, SCYL1, PDIA3,
DPP7, MAF1, PI4KA, CICP14, KIFC2, ACADVL, ACAP3, MTSS2, CENPB, CHST11, SURF4, THRA, DLG4, ELK1, HNRNPA0, P4HB, RHOA, RPL11, GMIP, RP3-431A14.4, WAS, WDR82, POM121C, EIF5A, HCFC1,
TEPSIN, HSF1, AP3D1, LMF2, DLST, CSK, TMPPE, KDM2A, TGOLN2, ANP32B, RELA, PTPN23, KHDRBS1, ARHGAP33, MCL1, KLF13, MOGS, CLSTN1, PLXND1, AJM1, GATAD2A, FBRSL1, OSBPL5, EWSR1, CPSF7
